Set: Atrioventricular Block MP:0010519
Species: Mus musculus
Database: Enrichr library MGI Mammalian Phenotype Level 4 2024
Set type: genes associated with a phenotype
Resource: http://www.informatics.jax.org/

Genes (26):
- Akap10 (A kinase anchor protein 10)
- Cacna1d (calcium channel, voltage-dependent, L type, alpha 1D subunit)
- Chchd10 (coiled-coil-helix-coiled-coil-helix domain containing 10)
- Ctsl (cathepsin L)
- Des (desmin)
- Dmpk (dystrophia myotonica-protein kinase)
- Epha3 (Eph receptor A3)
- Erbb2 (erb-b2 receptor tyrosine kinase 2)
- Kcna1 (potassium voltage-gated channel, shaker-related subfamily, member 1)
- Lamp2 (lysosomal-associated membrane protein 2)
- Lemd2 (LEM domain containing 2)
- Mecp2 (methyl CpG binding protein 2)
- Mir208a (microRNA 208a)
- Mypn (myopalladin)
- Nkx2-5 (NK2 homeobox 5)
- Rangrf (RAN guanine nucleotide release factor)
- Rxra (retinoid X receptor alpha)
- Ryr2 (ryanodine receptor 2, cardiac)
- Scn5a (sodium channel, voltage-gated, type V, alpha)
- Senp2 (SUMO/sentrin specific peptidase 2)
- Slc30a5 (solute carrier family 30 (zinc transporter), member 5)
- Sp4 (trans-acting transcription factor 4)
- Srsf5 (serine and arginine-rich splicing factor 5)
- Tbx3 (T-box 3)
- Tbx5 (T-box 5)
- Xirp2 (xin actin-binding repeat containing 2)
